FASIGLIFAM
Homo sapiens, Probes & Drugs

Targets (6):
- ABCC2 (ATP binding cassette subfamily C member 2): biochemical pActivity 5.62
- FFAR1 (free fatty acid receptor 1): positive allosteric modulator, agonist, modulator; biochemical pActivity 7.1; cellular pActivity 7.51; drug target
- GNA15 (G protein subunit alpha 15): cellular pActivity 7.45
- SLC10A1 (solute carrier family 10 member 1): cellular pActivity 5.7
- SLCO1B1 (solute carrier organic anion transporter family member 1B1): biochemical pActivity 5.64
- SLCO1B3 (solute carrier organic anion transporter family member 1B3): biochemical pActivity 4.95
